Organism: Homo sapiens
Source: Enrichr library PFOCR Pathways 2023
Set type: genes read from a pathway figure of a published paper
Resource: https://pfocr.wikipathways.org/

Genes (31):
AR, CLDN11, FGF10, FGFR2, GATA5, ITGA6, KLF4, KLF5, KLK1, KLK1B1, KLK1B11, KLK1B16, KLK1B21, KLK1B22, KLK1B24, KLK1B26, KLK1B27, KLK1B3, KLK1B4, KLK1B5, KLK1B8, KLK1B9, KLK2, KLK3, LEF1,
MMP7, MSMB, MYC, NKX3-1, SOX9, TERT

Set: PMC4320069 F2
Study: PMC4320069
